PMC11055311__F1
Homo sapiens, Harmonizome dataset PFOCR Pathway Figure Associations 2024

Main signaling pathways involved in TPL in cancer (Pathway Figure Optical Character Recognition, )

Study: PMC11055311
Link: https://pfocr.wikipathways.org/figures/PMC11055311__F1.html
Set type: pathway
Association: protein-pathway associations extracted from figures in published literature
Measurement: association by literature curation

Genes (11):
CDH1, FZD1, WIF1, CDK2, MMP9, SFRP5, PUM1, RELA, STAT3, SOX17, LRP6
